GSK-1838705A
Homo sapiens, DSigDB

Evidence: kinase inhibitor profiling, Kinome Scan panel

Targets (39):
- ALK (ALK receptor tyrosine kinase): Kd 0.55 nM
- AXL (AXL receptor tyrosine kinase): Kd 300.0 nM
- CAMK4 (calcium/calmodulin dependent protein kinase IV): Kd 470.0 nM
- CHEK2 (checkpoint kinase 2): Kd 280.0 nM
- CLK1 (CDC like kinase 1): Kd 21.0 nM
- CLK2 (CDC like kinase 2): Kd 16.0 nM
- CLK4 (CDC like kinase 4): Kd 60.0 nM
- CSNK1E (casein kinase 1 epsilon): Kd 780.0 nM
- DAPK1 (death associated protein kinase 1): Kd 620.0 nM
- DYRK1B (dual specificity tyrosine phosphorylation regulated kinase 1B): Kd 970.0 nM
- EGFR (epidermal growth factor receptor): Kd 150.0 nM; Kd 74.0 nM
- FER (FER tyrosine kinase): Kd 9.3 nM
- FES (FES proto-oncogene, tyrosine kinase): Kd 52.0 nM
- GAK (cyclin G associated kinase): Kd 270.0 nM
- GRK1 (G protein-coupled receptor kinase 1): Kd 830.0 nM
- GRK7 (G protein-coupled receptor kinase 7): Kd 540.0 nM
- IGF1R (insulin like growth factor 1 receptor): Kd 7.0 nM
- INSR (insulin receptor): Kd 1.7 nM
- INSRR (insulin receptor related receptor): Kd 8.6 nM
- LRRK2 (leucine rich repeat kinase 2): Kd 730.0 nM; Kd 170.0 nM
- LTK (leukocyte receptor tyrosine kinase): Kd 1.1 nM
- MAP2K3 (mitogen-activated protein kinase kinase 3): Kd 1000.0 nM
- MAP2K4 (mitogen-activated protein kinase kinase 4): Kd 910.0 nM
- MAP3K19 (mitogen-activated protein kinase kinase kinase 19): Kd 190.0 nM
- MAPK10 (mitogen-activated protein kinase 10): Kd 130.0 nM
- MAPK8 (mitogen-activated protein kinase 8): Kd 210.0 nM
- MAPK9 (mitogen-activated protein kinase 9): Kd 520.0 nM
- MYLK (myosin light chain kinase): Kd 11.0 nM
- PLK1 (polo like kinase 1): Kd 47.0 nM
- PRKD1 (protein kinase D1): Kd 650.0 nM
- PRKD3 (protein kinase D3): Kd 410.0 nM
- PTK2 (protein tyrosine kinase 2): Kd 200.0 nM
- PTK2B (protein tyrosine kinase 2 beta): Kd 76.0 nM
- ROS1 (ROS proto-oncogene 1, receptor tyrosine kinase): Kd 15.0 nM
- RPS6KA1 (ribosomal protein S6 kinase A1): Kd 410.0 nM
- RPS6KA3 (ribosomal protein S6 kinase A3): Kd 170.0 nM
- STK33 (serine/threonine kinase 33): Kd 70.0 nM
- TSSK1B (testis specific serine kinase 1B): Kd 470.0 nM
- TTK (TTK protein kinase): Kd 76.0 nM
